# Hspa13

Organism: Mus musculus
Source: miEAA, miRTarBase mature

microRNAs (4):
mmu-miR-1192, mmu-miR-26a-5p, mmu-miR-335-3p, mmu-miR-495-3p
